fusion of vertebral bodies
Mus musculus (genes given as human orthologs), Harmonizome dataset MPO Gene-Phenotype Associations

A developmental defect leading to the union of two adjacent vertebrae. (Human Phenotype Ontology, HP_0002948)

Link: http://www.informatics.jax.org/searches/Phat.cgi?id=MP:0004612
Set type: phenotype
Association: gene-phenotype associations from phenotyping studies of knockout mice
Measurement: association by various assays depending on phenotype

Genes (8):
BMP7, HES7, NOTO, NRARP, PLXND1, TBX1, TBX6, UNCX
